Set: Parkinsonism early onset with mental retardation
Species: Homo sapiens
Database: Enrichr library Rare Diseases GeneRIF Gene Lists
Set type: genes associated with a disease
Resource: https://www.ncbi.nlm.nih.gov/gene/about-generif

Genes (10):
- CYP27A1 (cytochrome P450 family 27 subfamily A member 1)
- DNAJC12 (DnaJ heat shock protein family (Hsp40) member C12)
- FMR1 (fragile X messenger ribonucleoprotein 1)
- MAPT (microtubule associated protein tau)
- PCBP3 (poly(rC) binding protein 3)
- PLA2G6 (phospholipase A2 group VI)
- RAB39B (RAB39B, member RAS oncogene family)
- SPG11 (SPG11 vesicle trafficking associated, spatacsin)
- SYNJ1 (synaptojanin 1)
- WDR45 (WD repeat domain 45)
